ZNF547 (zinc finger protein 547)
Homo sapiens, ChEA3 tissue library, pancreas

Content: genes co-expressed with the factor in samples of this tissue

Co-expressed genes (300):
ZNF235, ABCA11P, TRMT11, TXNDC9, SRSF7, AIRIM, TMEM81, PSMC6, GPHRB, CEP19, PSMA2, NIFK, ZNF2, TFAM, TUBE1, ZNF443, MRPS22, EIF4A3, CHAC2, ZNF879, ZCCHC10, OSGEPL1, EXOSC3, WDCP, ZNF177,
PPWD1, ZUP1, ZCCHC9, TUBD1, AK6, CDKL3, GLMN, H2AZ1, ZFP30, MTERF3, POLR1F, TIMM8A, SUV39H2, PMS1, TGDS, MRPS23, ZNF830, MRPS9, ASF1A, CACYBP, PSMD14, MRPL35, CYCS, ZBED8L, NUDT15,
UMPS, MRPL32, TRMT10C, SNRNP40, ITGB1BP1, AASDHPPT, KIF4B, RARS1, ZNF594, CDK7, PSMG1, TAF1A, TTC1, UTP6, CHORDC1, PSMD4, TIMM17A, NUP35, TIMMDC1, ZNF17, GIN1, SDHD, FBXO5, TOMM5, CCDC51,
PHAX, PSMA1, MDH1, POC5, COMMD10, STMN1, BRIX1, RIDA, ZKSCAN4, RBM8A, TFB1M, KATNA1, CNIH4, ZNF30, RBM45, MRPL58, GTF2E1, CKS1B, SNRPG, FASTKD3, MAD2L1BP, NFYB, COPS5, SEC22A, ORC3,
HSPE1, MAD2L1, RTN4IP1, MRPL18, MRPL50, PSMA5, NIF3L1, PAK1IP1, CENPW, ZNF550, SPIN3, LSM5, RPP40, DYNLT2, RAN, METTL4, RPF2, CEP57L1, NOL11, SOD1, PHOSPHO2, C5orf34, VRK1, KPNA2, MRPL47,
EEF1E1, CETN3, NCBP2, MPHOSPH6, MRPS30, SDHB, TEFM, PDCD5, G2E3, ILF2, PTTG1, UBB, KNSTRN, PSMD10, PSMA7, MRPL13, TIMCC, LRR1, GTF2H2C_2, CENPN, CTD-2151A2.2, ZC3HC1, FASTKD2, MAIP1, TMA16,
MRPS7, COMMD2, PTCD3, CHCHD3, GGCT, RFC4, HAUS1, FAM216A, CHCHD4, MRPS17, NME1, SNRPD1, ZNF559-ZNF177, MBLAC2, ZNF239, UQCRH, ACTL6A, MIS18A, ARSK, ARL14EP, EEF1AKMT2, SF3B6, TIGAR, PPAT, DCAF13,
ZBED8, EXOSC8, COQ3, MRM2, PSMB1, BUB3, DPM1, ZNF222, C6orf52, YARS2, RPE, PSMA4, ZNF670, PSMA3, TSACC, EIF3M, COPS8, CCDC28A-AS1, SNRPC, MRPL15, COPS3, BUD31, MCTS1, HARS2, C14orf119,
PBK, PCLAF, APTX, PDZD11, ZNF57, MRPL36, RLIG1, PEX3, CKS2, COQ2, GLRX3, ZMYM1, DCUN1D5, OIP5, NUDT1, RP11-101B14.1, TIPRL, MED7, C8orf76, BAG2, CENPL, UBE2T, VBP1, CCNB2, GPN3,
RBMX2, CALM2, RPA2, PDCL3, COQ5, PDE6D, ARL6IP6, PTPN2P2, CCNH, CIAO2A, SKIC8, PHB1, FH, NDUFB5, SUCLG1, AHSA1, LYAR, PDHX, YAE1, POLR2G, DRG1, SNRPE, CCT8, SNRPD3, DNAAF10,
ATP5MC3, STOML2, ZNF887P, SNRPB2, NUP37, MAGOHB, DNAJA2, SNRPD2, RPA3, MRPL51, ERCC8, PSMB3, PPIA, EIF2S2, ERI2, L3HYPDH, RNF34, SUMO1, SLC25A5, EXOSC7, BFSP1, PCMT1, COA6, RMND1, PARPBP,
RP11-234A1.1, CDC123, MRPL19, RP3-382I10.7, GTF3C6, PPIH, TMEM237, GTF2F2, CNEP1R1, EIF2S1, POP4, FKBP3, MALSU1, SNX7, HIKESHI, HOMER1, GPN1, TAF12, ZNF449, ATP5PO, NUP42, PMS2P1, GTF2H1, HYLS1, ATPSCKMT
